# CDC42 binding protein kinase family (CDC42BP)

Organism: Homo sapiens
Source: HGNC gene groups

The CDC42 binding protein kinase family are serine/threonine kinases within AGC kinases that share a kinase domain closely related to DMPK. CDC42BP kinases are downstream effectors of CDC42 that play key roles in actin-myosin regulation and activities including cell adhesion, motility and invasion. References: PMID:26090570, PMID:15194684, PMID:24553779.

Members (3):
- CDC42BPA (CDC42 binding protein kinase alpha)
- CDC42BPG (CDC42 binding protein kinase gamma)
- CDC42BPB (CDC42 binding protein kinase beta)

Identifier: HGNC group 3490
Parent terms: subgroup of DMPK kinase family
